Organism: Rattus norvegicus
Source: Rat Genome Database disease ontology annotations
Evidence codes: IDA direct assay; IEP expression pattern; ISO sequence orthology

Genes annotated directly (46):
- Tlr6 (toll-like receptor 6): IEP PMID:19608731
- Snai3 (snail family transcriptional repressor 3): ISO from CTD PMID:18806098
- Ptafr (platelet-activating factor receptor): treatment, IDA PMID:17515866
- Nod2 (nucleotide-binding oligomerization domain containing 2): ISO PMID:20580721
- Cd14 (CD14 molecule): ISO PMID:19824106 | disease progression, IDA PMID:19824106
- Oat (ornithine aminotransferase): ISO from CTD PMID:18806098
- Tjp1 (tight junction protein 1): IEP PMID:19390485
- Bnip3 (BCL2 interacting protein 3): ISO PMID:16002567
- Hbegf (heparin-binding EGF-like growth factor): ISO from CTD PMID:16567187 | treatment, ISO PMID:18607263
- Egf (epidermal growth factor): treatment, IDA PMID:18607263; IDA PMID:19390485
- Parp1 (poly (ADP-ribose) polymerase 1): ISO PMID:21399558 | severity, IEP PMID:21399558
- Tlr4 (toll-like receptor 4): IEP PMID:19608731; IEP PMID:21240009; ISO from CTD PMID:23650378
- Tlr5 (toll-like receptor 5): IEP PMID:19608731
- Ikbkg (inhibitor of nuclear factor kappa B kinase regulatory subunit gamma): treatment, IDA PMID:17426653
- Tlr7 (toll-like receptor 7): IEP PMID:19608731
- Tlr2 (toll-like receptor 2): IEP PMID:19608731
- Il1b (interleukin 1 beta): IDA PMID:23158403
- Tlr9 (toll-like receptor 9): IEP PMID:19608731
- Map3k5 (mitogen-activated protein kinase kinase kinase 5): ISO PMID:20716917
- Plaur (plasminogen activator, urokinase receptor): ISO PMID:1304722
- Cryl1 (crystallin, lambda 1): ISO from CTD PMID:18806098
- Tlr1 (toll-like receptor 1): IEP PMID:19608731
- Acadm (acyl-CoA dehydrogenase medium chain): ISO from CTD PMID:18806098
- Tnf (tumor necrosis factor): IDA PMID:16269520; IEP PMID:19824106; IEP PMID:20501441
- Il18 (interleukin 18): IEP PMID:12032269; IEP PMID:12529262; IEP PMID:21240009; 1 more
- Nos2 (nitric oxide synthase 2): ISO from CTD PMID:17923197
- Sord (sorbitol dehydrogenase): ISO from CTD PMID:18806098
- Ltf (lactotransferrin): ISO from CTD PMID:16640825
- Aldh2 (aldehyde dehydrogenase 2 family member): ISO from CTD PMID:18806098
- Il6 (interleukin 6): treatment, IEP PMID:20501441
- Muc2 (mucin 2, oligomeric mucus/gel-forming): IEP PMID:20501441
- Hspa9 (heat shock protein family A (Hsp70) member 9): ISO from CTD PMID:18806098
- Tubb5 (tubulin, beta 5 class I): ISO from CTD PMID:18806098
- Il10 (interleukin 10): ISO PMID:22450025 | treatment, IDA PMID:23783008
- Abcb1a (ATP binding cassette subfamily B member 1A): susceptibility, ISO PMID:21788941
- Becn1 (beclin 1): ISO PMID:20539009
- Sod2 (superoxide dismutase 2): ISO from CTD PMID:18806098
- Eno1 (enolase 1): ISO from CTD PMID:18806098
- Park7 (Parkinsonism associated deglycase): ISO from CTD PMID:18806098
- Lgals2 (galectin 2): ISO from CTD PMID:18806098
- Il10rb (interleukin 10 receptor subunit beta): IEP PMID:21240009
- Tlr3 (toll-like receptor 3): IEP PMID:19608731
- Nos3 (nitric oxide synthase 3): ISO from CTD PMID:23650378
- Cd40lg (CD40 ligand): IEP PMID:21240009
- Akr1a1 (aldo-keto reductase family 1 member A1): ISO from CTD PMID:18806098
- Cd40 (CD40 molecule): IEP PMID:21240009

Disease: perinatal necrotizing enterocolitis
ENTEROCOLITIS with extensive ulceration (ULCER) and NECROSIS. It is observed primarily in LOW BIRTH WEIGHT INFANT.
Identifier: DOID:8677
Synonyms: NEC; necrotizing enterocolitis; necrotizing enterocolitis in fetus or newborn; perinatal necrotising enterocolitis; pseudomembranous enterocolitis in newborn
Parent terms: is a Enterocolitis
